positive regulation of telomere maintenance
Sus scrofa, Gene Ontology annotations

Any process that activates or increases the frequency, rate or extent of a process that affects and monitors the activity of telomeric proteins and the length of telomeric DNA.

Identifier: GO:0032206
Synonyms: up regulation of telomere maintenance; up-regulation of telomere maintenance; upregulation of telomere maintenance
Parent terms: is a regulation of telomere maintenance; is a positive regulation of DNA metabolic process; is a positive regulation of chromosome organization
Regulates: positively regulates telomere maintenance
Child terms with annotated genes: positive regulation of telomere capping (4); positive regulation of telomere maintenance via telomere lengthening (8); positive regulation of t-circle formation (2); positive regulation of telomere maintenance in response to DNA damage (6); positive regulation of telomeric loop disassembly (2)
Aspect: biological process
Evidence codes: IEA electronic annotation

Genes annotated directly: involved in, IEA (9):
- ATRX (ATRX chromatin remodeler)
- MRE11 (MRE11 homolog, double strand break repair nuclease)
- PML (PML nuclear body scaffold)
- PPP1R10 (protein phosphatase 1 regulatory subunit 10)
- RAD50 (RAD50 double strand break repair protein)
- RTEL1 (regulator of telomere elongation helicase 1)
- SIRT6 (sirtuin 6)
- SLX4 (SLX4 structure-specific endonuclease subunit)
- TERF2 (telomeric repeat binding factor 2)

Further genes annotated to more specific terms (17):
ATM, TNKS2, INO80, INO80D, HNRNPA1, INO80C, NABP2, NFRKB, FBXO4, ACTL6A, SLX1A, ERCC1, PTGES3, POT1, PARN, TFPT, TNKS
